microRNA set: EPHB1
Species: Homo sapiens
Database: miEAA, miRTarBase mature

microRNAs (18):
- hsa-miR-548aw
- hsa-miR-664b-3p
- hsa-miR-627-3p
- hsa-miR-518a-5p
- hsa-miR-578
- hsa-miR-527
- hsa-miR-1248
- hsa-miR-1237-3p
- hsa-miR-3124-3p
- hsa-miR-579-3p
- hsa-miR-128-3p
- hsa-miR-4279
- hsa-miR-6868-3p
- hsa-miR-5696
- hsa-miR-450b-5p
- hsa-miR-153-5p
- hsa-miR-526b-5p
- hsa-miR-1250-3p
